Organism: Homo sapiens
Source: ChEA3 tissue library, circulatory
Content: genes co-expressed with the factor in samples of this tissue

Co-expressed genes (300):
MAP3K10, CFAP410, RHBDL1, ZBTB7B, GLI4, RNF123, TMEM161A, ABHD8, HDAC11, SSH3, RP5-1187M17.10, RFNG, TRADD, FBF1, FASTK, ZNF446, ABCD1, ABCB8, EVI5L, SNPH, GPS1, PTDSS2, FZR1, ZFP41, ST3GAL3,
USP20, B4GALT7, ZNF837, HGS, KIAA2013, LRRC14, ZBTB48, ABHD16B, ATG4B, SELENOO, HAGHL, ZFTRAF1, FKBP8, NLRX1, PCBP4, TAB1, VPS9D1, IRF2BP1, SRC, RELL2, SLC66A1, PLEKHM2, TEKTIP1, AJM1, SLC33A2,
PPP6R2, PPP1R37, ARFGAP1, SHARPIN, SLC75A1, NR1H2, OGFOD3, ERBB2, NEURL4, VPS37D, CAPN10, SLC45A1, CYSRT1, NR2F6, SLC38A10, HYAL3, SH2B2, NCKIPSD, SLC4A2, AP5Z1, DVL1, POLRMT, MED16, CCDC183, ZNF653,
ADAMTS13, PRR7, LRFN4, ASIC3, MAPK7, CTDP1, TPRN, HSD17B1, IQCE, CPLANE2, TRABD, FDXR, RABGGTA, TRMT2A, SLC52A2, RHBDD3, TMEM115, ACAP3, ESS2, PAOX, KLHL17, LMF2, FBXL8, PRICKLE3, CEP170B,
NPHP4, GAPDHS, B3GALT6, SCYL1, ZNF668, R3HDM4, CRAT, LLGL1, STUB1, TRIP6, TSSK6, CPTP, E4F1, CARD9, GIPC1, TMEM121, ROGDI, WDR81, FBXW5, SPRN, SKIC2, FLYWCH2, DAGLA, DNASE1L2, CHPF2,
GAMT, INTS1, TP53I13, ZNF696, TMCC2, ARRDC1, YIF1A, AGRN, YIF1B, ABCF3, MYO1C, GGA1, SPATA2L, PORCN, PEX10, MAP2K2, UCN, SLC9A5, PPP1R12C, WDR24, INF2, MAP7D1, TRIM3, ALDH4A1, GPR108,
B4GALT2, ATP13A1, CBARP, KLC2, MPG, MGAT4B, SLC66A2, SDF4, MIER2, REEP6, ABCA2, RNF187, BORCS8-MEF2B, ZNF787, APC2, PPP1R16A, PPP2R5B, CACNB1, CC2D1B, TMEM259, ZNHIT2, METTL25B, UNC119, GJD3, PITPNM1,
SIRT6, SPPL2B, JOSD2, SLC39A13, AXIN1, UBE2O, TMEM129, ARSA, KLHL26, FAM53A, PEX11G, COPE, MIGA2, GALNS, ZFPM1, TMEM54, ATP13A2, TRIM11, SBNO2, ACTL10, TMEM175, ATP5MF-PTCD1, URAHP, ZNF768, SPATA20,
POMT2, TSEN34, NAT14, RHOT2, COL11A2, OGFOD2, XAB2, C8orf82, METRN, MOSPD3, ANTKMT, GPR137, PELI3, FBXL14, ANAPC2, ANO7, PIGZ, MED25, FBXO17, ZNF517, DAPK3, SCNN1D, ANKRD23, BCAT2, KIFC2,
TMUB1, KATNB1, TRIP10, SCRIB, ZNF775, SH3GLB2, ENKD1, MFSD12, KIF7, DGKQ, ESRRA, ZER1, P3H4, TUBG2, DPP7, C11orf68, TMEM86B, RAB11FIP5, PANX2, SPNS1, NFKBIL1, KCTD13, CLCN7, CC2D1A, PEX14,
CD151, AMPD2, CSNK1G2, PLD3, ALOX12, ZNF687, PLXNB2, KATNIP, ALG12, HDAC10, NSMF, TBL3, QTRT1, CLSTN1, DHX34, AP2A1, ZDHHC12, LRWD1, NUBP2, FBXW9, IPO13, UBALD1, RBCK1, PGAP3, ZNF707,
KCTD17, CCM2, LOXL2, LRSAM1, FPGS, PLOD3, BTBD2, TSNARE1, ATG2A, ACOT8, LMTK3, FCHSD1, FBXO31, MIR1199, C17orf100, DEXI, ARHGAP39, SLC16A3, OSBPL5, AC112497.1, MAN1B1, SLC2A6, OXLD1, HSD17B1P1, PGAP6

Transcription factor: FLYWCH1 (FLYWCH-type zinc finger 1)
